Organism: Homo sapiens
Source: Enrichr library PheWeb 2019
Set type: genes mapped to variants associated with a trait
Resource: http://pheweb.sph.umich.edu/

Genes (21):
- AMPH (amphiphysin)
- ANO2 (anoctamin 2)
- APCDD1L (APC down-regulated 1 like)
- C16orf95 (chromosome 16 open reading frame 95)
- CDKN3 (cyclin dependent kinase inhibitor 3)
- CENPC (centromere protein C)
- GAS7 (growth arrest specific 7)
- GLI3 (GLI family zinc finger 3)
- GRM7 (glutamate metabotropic receptor 7)
- HRH2 (histamine receptor H2)
- IRF8 (interferon regulatory factor 8)
- KAT2B (lysine acetyltransferase 2B)
- LOXHD1 (lipoxygenase homology PLAT domains 1)
- MACROD2 (mono-ADP ribosylhydrolase 2)
- NRG2 (neuregulin 2)
- NTF3 (neurotrophin 3)
- POLR1F (RNA polymerase I subunit F)
- SLC10A2 (solute carrier family 10 member 2)
- SLC7A11 (solute carrier family 7 member 11)
- SORCS2 (sortilin related VPS10 domain containing receptor 2)
- SRFBP1 (serum response factor binding protein 1)

Gene list: Polyp of corpus uteri
